SMYD3
Homo sapiens, miEAA, miRTarBase mature

microRNAs (2):
- hsa-miR-124-3p
- hsa-miR-218-5p
